PMC2674807__F2
Homo sapiens, Harmonizome dataset PFOCR Pathway Figure Associations 2023

Common polymorphisms in the genes associated with Alzheimer's Disease (AD) (Pathway Figure Optical Character Recognition, )

Study: PMC2674807
Link: https://pfocr.wikipathways.org/figures/PMC2674807__F2.html
Set type: pathway

Genes (17):
A2M, APBB1, APOE, APP, C9, CASP3, CASP7, GSK3B, IDE, LPL, MAPT, MME, NCSTN, NTS, SNCA, SORL1, TNF
